GO term: cellular response to triglyceride
Species: Rattus norvegicus
Database: Gene Ontology annotations
Description: Any process that results in a change in state or activity of a cell (in terms of movement, secretion, enzyme production, gene expression, etc.) as a result of a triglyceride stimulus.
Identifier: GO:0071401
Synonyms: cellular response to triacylglyceride; cellular response to triacylglycerol
Parent terms: is a response to triglyceride; is a cellular response to lipid; is a cellular response to oxygen-containing compound
Aspect: biological process
Evidence codes: IEP expression pattern; ISO sequence orthology; ISS sequence or structural similarity

Genes annotated directly (3):
- Xpo1 (exportin 1): involved in, IEP PMID:27013579
- Tp53 (tumor protein p53): involved in, IEP PMID:27013579
- Gpld1 (glycosylphosphatidylinositol specific phospholipase D1): involved in, ISS; ISO
